PTPA (Homo sapiens): relations recorded in MSigDB transcription factor motif sets

PTPA has its expression controlled by MEIS1; MYB; MYOD1; TCF3; TP53; ZEB1.